Organism: Homo sapiens
Source: Harmonizome dataset GO Biological Process Annotations 2015
Set type: biological process

Genes (12):
- JAG1 (jagged canonical Notch ligand 1)
- IRF5 (interferon regulatory factor 5)
- RELA (RELA proto-oncogene, NF-kB subunit)
- RIPK2 (receptor interacting serine/threonine kinase 2)
- NOTCH1 (notch receptor 1)
- CARD9 (caspase recruitment domain family member 9)
- ARHGEF2 (Rho/Rac guanine nucleotide exchange factor 2)
- NLRP1 (NLR family pyrin domain containing 1)
- TNFAIP3 (TNF alpha induced protein 3)
- NFKBIA (NFKB inhibitor alpha)
- MAPK14 (mitogen-activated protein kinase 14)
- NOD2 (nucleotide binding oligomerization domain containing 2)

Gene list: response to muramyl dipeptide
Any process that results in a change in state or activity of an organism (in terms of movement, secretion, enzyme production, gene expression, etc.) as a result of a muramyl dipeptide stimulus. Muramyl dipeptide is derived from peptidoglycan. (Gene Ontology, GO_0032495)
Link: http://amigo.geneontology.org/amigo/term/GO:0032495
